Organism: Mus musculus
Source: MSigDB 2026.2.Mm, GO biological process

Members (26):
Il1b Tnfrsf1a Psen1 Ifngr1 Trem2 Clec16a Cntf C1qa Grn Ager Ttbk1 Fpr2 C5ar1 Ifng Smo App Naglu Zeb2 Agt Egfr Nr1d1 Adora2a Lrp1 Fpr3 Ldlr
Csf1r

Set: GOBP_ASTROCYTE_ACTIVATION
astrocyte activation
Exact source: GO:0048143
